Set: type B pancreatic cell differentiation (GO:0003309)
Species: Danio rerio
Database: FishEnrichr library GO Biological Process 2018
Set type: genes annotated to a Gene Ontology biological process

Genes (29):
cdkal1 hnf4a fitm2 wfs1b thada kcnj11 pdx1 hnf1a ankrd55 glis3 isl1a insm1b sox9b pax6b ins bhmt ide rfx6 mnx1 gcga gck lepr c2cd4a slc30a8 nkx6
hnf1ba insm1a dhps srebf1
